Organism: Sus scrofa
Source: Gene Ontology annotations
Aspect: biological process
Evidence codes: IEA electronic annotation

Genes annotated directly (3):
- DCP2 (decapping mRNA 2): involved in, IEA
- DKC1 (dyskerin pseudouridine synthase 1): involved in, IEA
- PARN (poly(A)-specific ribonuclease): involved in, IEA

Further genes annotated to more specific terms (2):
- CCT4 (chaperonin containing TCP1 subunit 4)
- TCP1 (t-complex 1)

GO term: regulation of telomerase RNA localization to Cajal body
Any process that modulates the frequency, rate or extent of telomerase RNA localization to Cajal body.
Identifier: GO:1904872
Parent terms: is a regulation of localization
Regulates: regulates telomerase RNA localization to Cajal body
Child terms with annotated genes: positive regulation of telomerase RNA localization to Cajal body (3)
